Organism: Mus musculus
Source: Gene Ontology annotations
Aspect: biological process
Evidence codes: IMP mutant phenotype

Genes annotated directly (2):
- Agxt (alanine-glyoxylate aminotransferase): acts upstream of or within, IMP PMID:17110443
- Slc26a6 (solute carrier family 26, member 6): involved in, IMP PMID:22021714

GO term: oxalic acid secretion
The controlled release of oxalic acid, ethanedioic acid, by a cell or a tissue.
Identifier: GO:0046724
Synonyms: oxalate secretion
Parent terms: is a oxalate transport; is a acid secretion
